Organism: Homo sapiens
Source: GenCC gene-disease validity submissions

Genes (39):
- AP1S2 (adaptor related protein complex 1 subunit sigma 2): limited (x-linked, Ambry Genetics)
- XRCC6 (X-ray repair cross complementing 6): limited (autosomal dominant, Ambry Genetics)
- ARHGEF38 (Rho guanine nucleotide exchange factor 38): limited (autosomal dominant, Ambry Genetics)
- CORO1A (coronin 1A): limited (autosomal dominant, Ambry Genetics)
- ZC3H12B (zinc finger CCCH-type containing 12B): limited (autosomal dominant, Ambry Genetics)
- DIP2A (DIP2 acetate--CoA ligase A): limited (autosomal dominant, Ambry Genetics)
- SCRIB (scribble planar cell polarity protein): limited (autosomal dominant, Ambry Genetics)
- GIGYF1 (GRB10 interacting GYF protein 1): strong (autosomal dominant, PanelApp Australia) PMID:33057194 PMID:35917186
- VEZF1 (vascular endothelial zinc finger 1): limited (autosomal dominant, Ambry Genetics)
- FAAH2 (fatty acid amide hydrolase 2): limited (x-linked, PanelApp Australia) PMID:25885783 PMID:34645488
- ZMYND8 (zinc finger MYND-type containing 8): limited (autosomal dominant, Ambry Genetics)
- TSHZ3 (teashirt zinc finger homeobox 3): limited (autosomal dominant, Ambry Genetics)
- WDFY3 (WD repeat and FYVE domain containing 3): moderate (autosomal dominant, Ambry Genetics)
- CAPRIN1 (cell cycle associated protein 1): limited (autosomal dominant, Ambry Genetics)
- AVPR1A (arginine vasopressin receptor 1A): limited (autosomal dominant, PanelApp Australia) PMID:24924430
- RFX3 (regulatory factor X3): limited (autosomal dominant, Ambry Genetics)
- CADM1 (cell adhesion molecule 1): limited (autosomal dominant, Ambry Genetics)
- DSCAM (DS cell adhesion molecule): moderate (autosomal dominant, Ambry Genetics)
- AP2S1 (adaptor related protein complex 2 subunit sigma 1): limited (autosomal dominant, Ambry Genetics)
- CYLC2 (cylicin 2): limited (autosomal dominant, Ambry Genetics)
- DDX53 (DEAD-box helicase 53): strong (x-linked, PanelApp Australia) PMID:39706195
- CTTNBP2 (cortactin binding protein 2): limited (autosomal dominant, Ambry Genetics)
- TM9SF4 (transmembrane 9 superfamily member 4): limited (autosomal dominant, Ambry Genetics)
- SLC7A3 (solute carrier family 7 member 3): limited (autosomal dominant, Ambry Genetics)
- ADGRG4 (adhesion G protein-coupled receptor G4): limited (autosomal dominant, Ambry Genetics)
- ASTN2 (astrotactin 2): limited (autosomal dominant, Ambry Genetics)
- AGMO (alkylglycerol monooxygenase): limited (autosomal dominant, Ambry Genetics)
- CCDC91 (coiled-coil domain containing 91): limited (autosomal dominant, Ambry Genetics)
- TAOK2 (TAO kinase 2): limited (autosomal dominant, Ambry Genetics)
- YTHDC1 (YTH N6-methyladenosine RNA binding protein C1): limited (autosomal dominant, Ambry Genetics)
- STXBP1 (syntaxin binding protein 1): limited (autosomal dominant, Ambry Genetics)
- RIMS1 (regulating synaptic membrane exocytosis 1): limited (autosomal dominant, Illumina) PMID:15066271 PMID:22031440
- DAPK1 (death associated protein kinase 1): limited (autosomal dominant, Ambry Genetics)
- ZWILCH (zwilch kinetochore protein): limited (autosomal dominant, Ambry Genetics)
- TCF4 (transcription factor 4): limited (autosomal dominant, Ambry Genetics)
- BAZ1B (bromodomain adjacent to zinc finger domain 1B): limited (autosomal dominant, Ambry Genetics)
- CSMD1 (CUB and Sushi multiple domains 1): limited (autosomal dominant, Ambry Genetics)
- DLX6 (distal-less homeobox 6): limited (autosomal dominant, Ambry Genetics)
- WDR93 (WD repeat domain 93): limited (autosomal recessive, Ambry Genetics)

Shown not to apply (6):
- AVPR1A : disputed evidence (unknown, ClinGen) PMID:24924430
- CLN8 (CLN8 transmembrane ER and ERGIC protein): disputed evidence (autosomal dominant, Ambry Genetics)
- CNTN4 (contactin 4): disputed evidence (autosomal dominant, Illumina) PMID:15106122 PMID:18349135
- SLC6A4 (solute carrier family 6 member 4): disputed evidence (autosomal dominant, ClinGen) PMID:9547354 PMID:15940298
- SLC9A9 (solute carrier family 9 member A9): disputed evidence (autosomal dominant, ClinGen) PMID:23508127 PMID:26185613
- TMLHE (trimethyllysine hydroxylase, epsilon): disputed evidence (x-linked, ClinGen) PMID:21865298 PMID:22566635

Disease: autism spectrum disorder
Identifier: MONDO:0005258
